Transcription factor: cec-3 (Chromo domain-containing protein cec-3)
Species: Caenorhabditis elegans
Database: TransmiR v3, ChIP-seq

Level 1: binding at a predicted promoter (4):
- cel-mir-8200
- cel-mir-249
- cel-mir-239a
- cel-mir-8187
